Organism: Mus musculus
Source: Enrichr library ENCODE Histone Modifications 2015 (part 1 of 2)
Set type: genes marked by a histone modification in a cell type, from ChIP-seq
Resource: http://genome.ucsc.edu/ENCODE/downloads.html

Genes (3885):
0610038B21Rik, 1110028F11Rik, 1110036E04Rik, 1110038F14Rik, 1500009L16Rik, 1600002D24Rik, 1600010M07Rik, 1600019K03Rik, 1600029I14Rik, 1700001D01Rik, 1700001K19Rik, 1700001K23Rik, 1700003F12Rik, 1700003M07Rik, 1700007F19Rik, 1700007J10Rik, 1700008O03Rik, 1700009J07Rik, 1700016H13Rik, 1700016P04Rik, 1700017G19Rik, 1700020N01Rik, 1700025N23Rik, 1700026D11Rik, 1700027J07Rik,
1700028B04Rik, 1700028I16Rik, 1700029H14Rik, 1700029J03Rik, 1700030J22Rik, 1700030K09Rik, 1700030N03Rik, 1700031M16Rik, 1700031P21Rik, 1700042O10Rik, 1700047G03Rik, 1700048O20Rik, 1700051A21Rik, 1700054K19Rik, 1700063D05Rik, 1700064M15Rik, 1700065I16Rik, 1700065J18Rik, 1700066B17Rik, 1700067P10Rik, 1700084J12Rik, 1700088E04Rik, 1700092C10Rik, 1700113H08Rik, 1700120K04Rik,
1700122O11Rik, 1700125G02Rik, 1700125H03Rik, 1700126H18Rik, 1810055G02Rik, 2200002J24Rik, 2210409D07Rik, 2210414B05Rik, 2310005A03Rik, 2310005E17Rik, 2310009B15Rik, 2310016D03Rik, 2310022B05Rik, 2310034G01Rik, 2310034O05Rik, 2310040G24Rik, 2310043L19Rik, 2310043O21Rik, 2310065F04Rik, 2510002D24Rik, 2510039O18Rik, 2810442N19Rik, 2900097C17RIK, 3000002C10Rik, 3200001D21Rik,
3300002I08Rik, 4632428C04Rik, 4732471J01Rik, 4833412C05Rik, 4833419F23Rik, 4833420G17Rik, 4833439L19Rik, 4930406D18Rik, 4930412C18Rik, 4930417O22Rik, 4930428O21Rik, 4930444F02Rik, 4930444M15Rik, 4930447N08Rik, 4930449E18Rik, 4930471C04Rik, 4930488L21Rik, 4930507D05Rik, 4930509K18Rik, 4930512B01Rik, 4930515G16Rik, 4930519D14Rik, 4930522O17Rik, 4930523C07Rik, 4930524O08Rik,
4930527F14Rik, 4930540M03Rik, 4930542C21Rik, 4930546K05Rik, 4930554C24Rik, 4930556M19Rik, 4930563E22Rik, 4930563M20Rik, 4930567H12Rik, 4930579G18Rik, 4930583K01Rik, 4930594C11Rik, 4931402G19Rik, 4931414P19Rik, 4933404O12Rik, 4933405L10Rik, 4933413J09Rik, 4933417D19Rik, 4933430H16Rik, 4933431E20Rik, 4933436E23Rik, 4933439K11Rik, 5031425F14Rik, 5033403H07Rik, 5330413P13Rik,
5330434G04Rik, 5430403N17Rik, 5430437J10Rik, 5730403I07Rik, 5730420D15Rik, 5730460C07Rik, 5830416I19Rik, 5830418P13Rik, 6030466F02Rik, 6330407A03Rik, 6430548M08Rik, 6430562O15Rik, 6430571L13Rik, 6530402F18Rik, 6530411M01Rik, 7420701I03Rik, 8030423F21Rik, 8430423G03Rik, 9030204H09Rik, 9130209A04Rik, 9130230L23Rik, 9330159M07Rik, 9330175M20Rik, 9430037G07Rik, 9430069I07Rik,
9530026F06Rik, 9530082P21Rik, 9930012K11Rik, 9930111J21Rik1, 9930111J21Rik2, A230028O05Rik, A330009N23Rik, A330023F24Rik, A330032B11Rik, A330040F15Rik, A330041J22Rik, A3galt2, A430090L17Rik, A430093F15Rik, A4galt, A530013C23Rik, A530064D06RIK, A630019I02Rik, A630095N17Rik, A930001C03Rik, A930016O22Rik, A930018P22Rik, AA986860, Aacs, Aar2,
AB124611, Abca1, Abca17, Abca2, Abca5, Abca6, Abca7, Abca8b, Abca9, Abcb6, Abcb8, Abcb9, Abcc6, Abcg2, Abcg3, Abhd12b, Abhd14a, Abhd14b, Abhd15, Abhd16b, Abhd5, Abhd8, Abi3bp, Abl2, Ablim3,
Abra, Abtb3, Acads, Acap1, Acat1, Acbd7, Accs, Accsl, Ace, Acer2, Ache, Ccr9, Ackr4, Acod1, Acsbg1, Acsf2, Acsf3, Acsl6, Acsm1, Acta2, Actg2, Actn3, Actrt3, Adam15, Adam1b,
Adam2, Adam3, Adamts13, Adamts17, Adamts4, Adamts7, Adamtsl5, Adap1, Adarb1, Adat2, Adck2, Add3, Adgra2, Adgrb2, Adgre1, Adgrg5, Adi1, Adm, Adm2, Adora1, Adprs, Adss1, AF357399, AF529169, Afap1,
Afap1l1, Aff3, Afg1l, Afg3l1, Aga, Agbl2, Agbl3, Ager, Agfg1, Agmat, Agmo, Agpat2, Agps, Agrp, Ahctf1, Ahnak, Ahsa2, AI118078, AI427809, AI463170, AI480653, AI607873, AI836003, AI847159, AI854703,
Aicda, Aif1, Prg3, Ak1, Ak2, Ak3, Ak7, Ak8, Akap11, Akap12, Akap14, Akap19, Akap3, Akip1, Akr1a1, Akr1c14, Akr7a5, Aktip, Alad, Albfm1, Aldh1a1, Aldh1a7, Aldh1b1, Aldh1l1, Aldh3a1,
Aldh4a1, Aldh5a1, Aldh8a1, Aldoa, Aldoc, Alkbh2, Alkbh3os1, Alkbh4, Alkbh6, Alox12e, Alox5ap, Alox8, Aloxe3, Alpk1, Alpk2, Mak, Alpl, Alyreffm1, Amer3, Amfr, Amigo1, Anapc1, Angel1, Angpt4, Angptl2,
Angptl4, Angptl6, Ank2, Ankk1, Ankrd13b, Ankrd22, Ankrd24, Ankrd29, Ankrd34c, Ankrd39, Ankrd42, Ankrd44, Ankrd55, Ankrd6, Ankrd63, Ankrd9, Ankub1, Ano8, Ano9, Antxr1, Anxa1, Anxa4, Anxa6, Anxa8, Aoah,
Aox1, Aox3, Ap1s1, Ap3d1, Apbb1, Apc2, Apcs, Apela, Aph1b, Api5, Apln, Apobr, Apoc4, Apod, Apol10a, Apol11a, Apol11b, Apold1, App, Aprt, Aqp11, Aqp3, Aqp6, Aqp8, Arfgap2,
Arfgap3, Arg1, Arg2, Arhgap15, Arhgap15os, Arhgap20, Arhgap10, Arhgap22, Arhgap23, Arhgap32, Arhgap33, Arhgap4, Arhgap8, Arhgef1, Arhgef11, Arhgef15, Arhgef17, Arhgef18, Arhgef2, Arhgef3, Arhgef33, Arhgef37, Arhgef38, Arhgef4, Arhgef40,
Arid3c, Arl10, Arl13b, Arl4d, Arl9, Armc2, Armc5, Armcx1, Armcx6, Arrdc1, Arsa, Art1, Art5, As3mt, Asap2, Asb10, Asb13, Asb6, Asgr2, Asic1, Asic4, Aspa, Asph, Asphd1, Asprv1,
Ass1, Aste1, Astl, Astn1, Atcayos, Atf7ip2, Atoh8, Atosa, Atp13a2, Atp1a4, Atp1b1, Atp1b2, Atp2b4, Atp2c1, Atp4a, Atp5mc2, Atp5me, Atp5mf, Atp5mj, Atp6v0a2, Atp6v0b, Atp6v0e, Atp6v1b2, Atp6v1c2, Atp6v1g1,
Atp6v1g2, Atp7b, Atp8b3, Atp8b4, Atp8b5, Atxn7, AU019990, AU040972, AU041133, Avpi1, AW011738, AW112010, AW495222, AY512915, Azgp1, B230208H11Rik, B3galnt1, B3galt4, B3galt5, B3glct, B3gnt3, B3gnt7, B430212C06Rik, B4galnt4, B4galt1,
B4galt6, B9d1, Bace2, Bag2, Bag3, Bambi-ps1, Batf2, Bax, BB123696, BB283400, BB557941, Bbln, Bbs2, Bbs7, Bbs9, Bbx, BC017612, BC017643, BC018473, BC021614, BC022687, BC023829, BC024386, BC024582, BC028528,
BC029214, BC030867, BC051142, BC051628, BC055111, BC094916, BC107364, BC125332, Bcam, Bcas2, Bcas3os2, Bcl2a1c, Bcl6b, Bcl7a, Bcl7c, Bdh2, Bdkrb2, Bdp1, Becn1, Bfsp2, Bicdl1, Bicdl2, Bicral, Bik, Bloc1s1,
Bloc1s5, Blvra, Blvrb, Bmp1, Bmx, Bmyc, Bnipl, Bola1, Bphl, Bpi, Bricd5, Brinp2, Brk1, Brme1, Bsnd, Bst1, Btbd16, Btbd19, Btbd6, Btbd9, Btc, Btg3, Btla, Btnl1, Btnl2,
Btnl9, Btrc, Bub1b, C030034I22Rik, C1qb, C1qtnf1, C1qtnf12, C1qtnf6, C1ra, C1rb, C1rl, C1s1, C1s2, C2cd2, C2cd2l, C2cd4c, C330022C24Rik, C3ar1, C8g, C920009B18Rik, Ca11, Ca12, Ca13, Ca14, Cabcoco1,
Cabyr, Cacfd1, Cacnb1, Cacnb2, Cacnb3, Cacnb4, Cacng1, Cadm4, Calcb, Calcoco1, Cald1, Calhm1, Calhm2, Calhm5, Calhm6, Calm4, Calm5, Calml3, Calr3, Calu, Caly, Camk1, Camk1g, Camk2a, Camk2n2,
Camk4, Camsap2, Camsap3, Capg, Capn1, Capn2, Capn3, Capsl, Capstert, Card10, Card14, Card6, Carinh, Carmil3, Cars2, Casd1, Casp4, Casp6, Casp8, Catsperd, Catsperz, Cbarp, Cbr3, Cbr4, Cbs,
Cbx6, Cc2d1a, Ccbe1, Ccdc110, Ccdc116, Ccdc142, Ccdc146, Ccdc150, Ccdc170, Ccdc180, Ccdc24, Ccdc28b, Ccdc30, Ccdc39, Ccdc40, Ccdc57, Ccdc69, Ccdc71, Ccdc74a, Ccdc80, Ccdc83, Ccdc91, Ccdc92, Ccer2, Ccl12,
Ccl20, Ccl3, Ccl4, Ccl5, Ccl6, Ccn4, Ccnd1, Ccndbp1, Ccno, Ccr1, Ccr5, Ccr6, Ccrl2, Ccsap, Cd101, Cd2, Cd200r1, Cd22, Cd276, Cd28, Cd300a, Cd300c, Cd300lb, Cd300ld, Cd300ld3,
Cd300ld4, Cd300ld5, Cd300lf, Cd300lg, Cd33, Cd3g, Cd44, Cd46, Cd6, Cd70, Cd72, Cd74, Cd79a, Cd82, Cd84, Cd8a, Cd8b1, Cda, Cdc25b, Cdc42bpa, Cdc42ep2, Cdc42ep4, Cdc42ep5, Cdc7, Cdh1,
Cdh15, Cdh17, Cdh22, Cdh24, Cdh5, Cdhr5, Cdip1, Cdipt, Cdk3, Cdk4, Cdkl1, Cdkn1a, Cdsn, Ceacam10, Ceacam15, Ceacam2, Ceacam20, Ceacam9, Cebpd, Cebpzos, Cela1, Celf1, Celf2, Celf5, Celf6,
Cep112, Cep131, Cep85l, Cep97, Cercam, Cerk, Cers1, Cers3, Ces2c, Ces2d-ps, Ces2f, Ces2g, Ces2h, Cetn1, Cfap144, Cfap157, Cfap161, Cfap184, Cfap206, Cfap276, Cfap298, Cfap299, Cfap410, Cfap43, Cfap44,
Cfap46, Cfap52, Cfap53, Cfap58, Cfap73, Cfap91, Cfap96, Cfi, Cfp, Cgn, Ch25h, Chadl, Chaf1b, Champ1, Chchd2l2, Chchd6, Chct1, Chd4, Chd9, Chgb, Chid1, Chit1, Chka, Chmp1b, Chpf,
Chrna10, Chrnb4, Chrnd, Chrng, Chst11, Chst14, Chst4, Chuk, Cib3, Cibar2, Cidea, Cideb, Cidec, Cimip6, Cisd3, Ckm, Ckmt1, Ckmt2, Clca1, Clca2, CLCA4, Clcf1, Clcnkb, Cldn23, Cldn4,
Cldn9, Clec10a, Clec11a, Clec1a, Clec2l, Clec4a1, Clec4a3, Clec4b1, Clec7a, Clgn, Clic5, Clic6, Clip1, Clip4, Clk3, Clmb, Cln5, Clrn2, Cltb, Clu, Clybl, Cmbl, Cmpk2, Cmtm8, Cmtr2,
Cnga2, Cngb3, Cnih2, Cnksr1, Cnksr3, Cnn2, Cnnm3, Ccr4, Cnpy2, Cnrip1, Cntd1, Coa3, Cog2, Col11a2, Col14a1, Col17a1, Col18a1, Col24a1, Col5a1, Col5a3, Col6a2, Col9a2, Commd1, Commd7, Commd9,
Comp, Copg1, Copg2, Coprs, Cops4, Cops6, Cops7b, Copz2, Coq10a, Coq10b, Coro2b, Cotl1, Cox16, Cox6a2, Cox7a1, Cox7c-ps1, Coxfa4l2, Coxfa4l3, Cp, Cpeb3, Cped1, Cplx2, Cplx3, Cpm, Cpne2,
Cpne6, Cpped1, Cpq, Cpsf6, Cpt1c, Crb1, Creb3l1, Creb3l3, Creb3l4, Creb5, Creld1, Crhbp, Crip1, Crip2, Crlf1, Crls1, Crppa, Crtc1, Cryba4, Crygd, Crygn, Cryl1, Csad, Csdc2, Csf2,
Csf2rb2, Csf3, Csgalnact1, Csrnp1, Csrnp2, Csrp1, Cst7, Csta3, Cstad, Cstpp1, Ctdsp2, Ctnnb1, Ctnnbip1, Ctnnbl1, Ctps1, Ctps2, Ctsb, Ctsd, Ctsh, Ctsl, Ctss, Ctsw, Cttnbp2nl, Ctxn3, Ctxnd1,
Cuedc1, Cx3cr1, Cxcl1, Cxcl10, Cxcl11, Cxcl2, Cxcl3, Cxcl9, Cxcr2, Cxcr3, Cxcr6, Cyb561, Cyb561d2, Cyb5r4, Cyc1, Cyfip1, Cygb, Cyp11a1, Cyp1b1, Cyp27a1, Cyp2b19, Cyp2c37, Cyp2c54, Cyp2d10, Cyp2d22,
Cyp2u1, Cyp2w1, Cyp46a1, Cyp4f13, Cyp4f16, Cyp4f17, Cyp4f18, Cyp4f40, Cysltr2, Cyth3, Cyth4, D030028A08Rik, D030040B21Rik, D330050G23Rik, D5Ertd605e, D6Ertd527e, D730001G18RIK, D930007P13Rik, D930020B18Rik, D930048N14Rik, Dab2, Dagla, Dapk2, Dars1, Dbn1,
Dbndd1, Dbndd2, Dbp, Dcaf5, Dcaf8, Dcbld1, Dclk3, Dcp2, Dctn3, Dcun1d4, Ddit4l, Ddn, Ddrgk1, Ddx17, Ddx19b, Ddx24, Ddx25, Ddx47, Ddx60, Def8, Cr2, Defb2, Defb36, Defb42, Defb47,
Degs1, Dennd10, Dennd1c, Dennd2d, Dennd5a, Dennd6a, Dera, Dgat2, Dgcr6, Dgka, Dglucy, Dhcr24, Dhh, Dhrs9, Hrh2, Dhx32, Dhx40, Dhx58, Diaph3, Dio1, Dio2, Dip2b, Dis3l2, Disp2, Dixdc1,
Dkkl1, Dlat, Dlec1, Dlg1, Dlg2, Dlgap3, Dlgap5, Dlk2, Dll1, Dll4, Dlx4, Dlx4os, Dmp1, Dmtn, Dnaaf1, Dnaaf19, Dnaaf4, Dnah1, Dnah17, Dnai1, Dnai2, Dnai3, Dnaja4, Dnajb5, Dnajc11,
Dnajc12, Dnajc15, Dnajc25, Dnajc5b, Dnase1, Dnm3, Dnm3os, Dnmbp, Dnmt3aos, Dnttip1, Dock6, Dok4, Gpt, Dpep2, Dph2, Dpm2, Dpp3, Dpp4, Dpp7, Dpp8, Dpy19l3, Dpysl5, Dqx1, Dram1, Draxin,
Drc10, Drc11, Drc2, Drc4, Drd1, Drd4, Dsg2, Dthd1, Dtx1, Dtx4, DUSP13, Dusp15, Dusp22, Dusp29, Dydc1, Dym, Dync1h1, Dync2h1, Dync2i1, Dynlrb2, Dynlt2b, Dynlt4, Dynlt5, E030011O05Rik, E030018B13Rik,
E130018N17Rik, E230016K23Rik, E230029C05Rik, E330013P04Rik, E330023G01Rik, E530001F21Rik, Ebf4, Ebpl, Ece1, Echdc2, Ect2l, Eda, Edem2, Edn1, Edn2, Edn3, Efcab5, Efhd2, Efna1, Efna4, Efr3a, Efr3b, Egfl6, Egr1, Egr2,
Ehbp1, Ehd2, Lbp, Ehhadh, Eid3, Eif1ad19, Eif2ak4, Eif2b5, Eif2s2, Eif3e, Eif4e, Eif4e3, Eif4ebp1, Eif4g1, Eif4g3, Eipr1, Elf5, Ell3, Elmod2, Elovl6, Elp3, Emc9, Eml2, Eml3, Emp1, Enah,
Endod1, Enho, Enkd1, Eno3, Enpep, Enpp1, Enpp2, Enpp4, Entpd3, Entpd4, Entpd6, Entpd7, Eola1, Epb41, Epb41l1, Epb41l4b, Epha1, Epn2, Epor, Eps8l1, Eps8l3, Epsti1, Epx, Eral1, Erbb2,
Erbb3, Ercc5, Ercc6, Erfe, Erich1, Erln, Ermp1, Esd, Esm1, Espn, Etnk2, Etv2, Etv3, Evi5l, Evpl, Exoc2, Exoc3l, Exoc3l4, Exoc6, Exoc6b, Exosc2, Exosc3, Ezh1, F2, F2r,
F630111L10Rik, F630206G17Rik, F730035M05Rik, Fa2h, Faap100, Fabp1, Fabp9, Fads6, Faf2, Fah, Fahd2a, Fam110a, Fam120b, Fam131b, Fam133b, Fam151a, Fam162b, Fam167b, Fam169b, Fam170a, Fam174b, Fam174c, Fam185a, Fam187b, Fam20a,
Fam219a, Fam221a, Fam221b, Fam222a, Fam234a, Fam241a, Fam243, Fam3b, Fam78a, Fam81a, Fam91a1, Fam98c, Fank1, Farp2, Fblim1, Fbxl13, Fbxl19, Fbxl21, Fbxl22, Fbxo10, Fbxo15, Fbxo2, Fbxo21, Fbxo25, Fbxo3,
Fbxo41, Fbxo43, Fbxo44, Fbxw10, Fbxw17, Fcamr, Fcer1a, Fcer2a, Fcgr1, Fcgr2b, Fcgr3, Fcgr4, Fchsd1, Fcrl2, Fcrl5, Fcrla, Fcrl1, Fdx1, Fech, Fer, Fer1l4, Fermt1, Fermt3, Fes, Ffar3, Ffar4,
Fgf11, Fgf18, Fgf20, Fgf21, Fgfbp3, Fgfr3, Fgr, Fhad1os1, Fhdc1, Fhl3, Filip1l, Fkbp1b, Fli1, Flnb, Flot2, Flt3, Flvcr2, Fmn2, Fmnl2, Fmo5, Fn3k, Fndc4, Fndc5, Fndc8, Fos,
Fosl1, Foxh1, Foxo6, Foxred2, Fras1, Frat1, Frg1, Frmpd1, Frrs1, Fscn1, Fsd1, Ftdc2, Furin, Fut1, Fut7, Fxyd4, Fxyd5, Fxyd7, Fyco1, Fzd2, Fzd4, Fzd5, G0s2, G530011O06Rik, G6pc3,
Gaa, Gabrd, Gabrr2, Gabrr3, Gad1, Gad1os, Gal, Gal3st2c, Gale, Galnt11, Gamt, Gapvd1, Gas2l3, Gask1a, Gatd3a, Gatm, Gbp10, Gbp2, Gbp2b, Gbp3, Gbp5, Gbp6, Gbp7, Gca, Gcc1,
Gcfc2, Gchfr, Gcm1, Gde1, Gdf1, Gdf2, Gdf9, Gdpd1, Gdpd4, Gfi1, Gfi1b, Gfpt2, Ggh, Ggnbp1, Ggt5, Ggt6, Ggt7, Galt, Gid8, Gimap6, Gimap7, Gipc1, Gipc3, Gja4, Gje1,
Gk5, Gle1, Glis1, Glp1r, Glrx3, Gls2, Glt28d2, Gltp, Gltpd2, Glyctk, Gm10389, Gm10440, Gm10516, Gm10640, Gm10649, Gm10778, Gm10790, Gm10825, Gm10845, Gm10941, Gm11149, Gm11413, Gm11437, Gm11541, Gm11545,
Gm11627, Gm12159, Gm12185, Gm12238, Gm12250, Gm13278, Gm13285, Gm13286, Gm13287, Gm13289, Gm13290, Gm13293, Gm13546, Gm14137, Gm14164, Gm14207, Gm14322, Gm14403, Gm14858, Gm15179, Gm15350, Gm15401, Gm15413, Gm15471, Gm15706,
Gm15708, Gm15713, Gm15880, Gm15997, Gm1647, Gm16677, Gm16702, Gm16845, Gm16853, Gm16861, Gm16938, Gm17745, Gm17762, Gm17769, Gm17801, Gm19461, Gm19466, Gm19619, Gm1965, Gm20125, Gm20556, Gm20756, Gm20759, Gm2109, Gm2176,
Gm2447, Gm2762, Gm2848, Gm3086, Gm3336, Gm3716, Gm4278, Gm4371, Gm4792, Gm4841, Gm4861, Gm4872, Gm4961, Gm5091, Gm5105, Gm5122, Gm5141, Gm5431, Gm5441, Gm5512, Gm5535, Gm5547, Gm5801, Gm5860, Gm6498,
Gm6578, Gm6634, Gm6682, Gm6936, Gm7457, Gm805, Gm8221, Gm826, Gm8363, Gm8439, Gm8709, Gm9054, Gm9895, Gm9899, Gm9961, Gmfg, Gml, Gml2, Gmppa, Gna14, Gna15, Gnat3, Gnaz, Gnb3, Gne,
Gng12, Gng13, Gng14, Gng3, Gng4, Gng7, Golgb1, Golm2, Got1l1, Gp9, Gpa33, Gpat2, Gpatch4, Gpc5, Gpcpd1, Gpd1l, Gpd2, Gpld1, Gpn1, Gpnmb, Gpr119, Gpr135, Gpr137, Gpr141, Gpr157,
Gpr160, Gpr165, Gpr171, Gpr174, Gpr176, Gpr183, Gpr3, Gpr35, Gpr65, Gpr68, Gpr82, Gpr84, Gprc5a, Gpsm1, Gpsm2, Gpx1, Gpx6, Gramd1c, Gramd2a, Grap2, Grb14, Greb1, Grhl3, Grid2ip, Grm6,
Grm8, Grxcr1, Grxcr2, Gsap, Gsdma, Gsdmd, Gsdme, Gsn, Gsta4, Gstm1, Gstm5, Gstp1, Gstt1, Gtf2h4, Gtf3c5, Gtsf1, Gucy1a1, Gucy2g, Gulo, Gvin-ps2, Gvin-ps4, Gvin-ps6, Gvin1, Gvin2, Gzma,
H1f1, H1f7, H2-Aa, H2-DMb2, H2-Ea, H2-Eb2, H2-Oa, H2-Ob, H2-Q1, H2-T13, H2-T24, H2bc14, H2bc18, H4c11, H4c16, H4c17, H4c18, Habp4, Hacd1, Hacd4, Hal, Hamp, Haspin, Havcr1, Havcr2,
Hbb-b1, Hbb-b2, Hbb-bh1, Hbb-bs, Hbegf, Hbq1a, Hbq1b, Hc, Hcfc2, Hcn2, Hcrtr1, Hcst, Hdac10, Hdac11, Hdac2, Hddc2, Hddc3, Heatr9, Hectd2os, Hectd3, Hemgn, Hemk1, Herc3, Hes2, Hes3,
Hey2, Heyl, Hgfac, Hgh1, Hgsnat, Hhip, Hic2, Hif1an, Hif3a, Hint2, Hip1r, Hmgcl, Hmgcs2, Hmgxb4, Hmox1, Hmox2, Hnf1b, Hnmt, Hnrnpm, Homer3, Hook2, Hormad2, Hoxa1, Hoxa10, Hoxa3,
Hoxb4, Hoxc10, Hoxd3os1, Hoxd4, Hpcal1, Hpcal4, Hpgds, Hps6, Hpse2, Hrh4, Hs1bp3, Hs3st1, Hs3st6, Hsd11b1, Hsd11b2, Hsd17b13, Hsd17b2, Hsd17b7, Hsd17b8, Hsdl1, Hsh2d, Hspa12b, Hspa4l, Hspb6, Hspb9,
Hspg2, Htr3b, Htr4, Hus1b, Hvcn1, Hyal1, Hypk, I730028E13Rik, I730030J21Rik, Iars2, Ica1l, Icam4, Ice2, Icosl, Id1, Idh1, Ido1, Ier2, Ier5l, Ifi204, Ifi205, Ifi208, Ifi213, Ifi27l2a, Ifi47,
Ifit1, Ifit1bl1, Ifit1bl2, Ifit3, Ifitm2, Ifitm6, Ifna1, Ifna4, Ifnb1, Ifnl2, Ifnlr1, Ifnz, Ift22, Ift43, Ift54, Ift56, Ift70b, Ift81, Igdcc3, Igf1, Igfals, Igfbp5, Igsf11, Igsf23, Igsf3,
Igsf9, Iigp1, Ikzf4, Il11ra1, Il12a, Il12rb1, Il12rb2, Il15ra, Il17a, Il17c, Il17d, Il17ra, Il17rd, Il18bp, Il18r1, Il1b, Il1rap, Il21, Il23a, Il25, Il27ra, Il2ra, Il2rb, Il34, Il36a,
Il4, Il4i1, Il4ra, Il5ra, Il6, Il7r, Il9r, Impdh1, Inafm1, Inava, Inca1, Ing4, Inhbc, Inka2, Inpp1, Inpp5d, Inpp5f, Inppl1, Insrr, Insyn2b, Ints14, Ints15, Ints6l, Ip6k2, Ipo4,
Ipp, Iqcf3, Iqcg, Iqgap2, Irf6, Irf8, Irgc, Isl2, Islr2, Isoc2a, Itch, Itga11, Itga2b, Itga7, Itga8, Itgam, Itgax, Itgb2, Itgb3, Itgb5, Itgb8, Itih1, Itih5, Itm2c, Itpka,
Itpripl1, Izumo1r, Jag2, Jak3, Jakmip1, Jakmip2, Jaml, Jmjd7, Jmy, Jph1, Jsrp1, Junb, Kank2, Kank3, Kash5, Kat6b, Katna1, Katnal2, Kazald1, Kbtbd6, Kbtbd7, Kcna3, Kcna7, Kcnab3, Kcne3,
Kcnh3, Kcnh6, Kcnj1, Kcnj2, Kcnk10, Kcnk13, Kcnk3, Kcnk7, Kcnmb3, Kcnn1, Kcnn3, Kcns1, Kctd11, Kctd7, Kdm1a, Kdm4a, Kdm6b, Keap1, Khdc3, Khk, Kif14, Kif17, Kif19a, Kif5a, Kifc2,
Kifc3, Kirrel2, Kiz, Klc2, Klc4, Klf1, Klf10, Klhdc8b, Klhl10, Klhl11, Klhl12, Klhl17, Klhl20, Klhl30, Klhl35, Klhl36, Klhl41, Klhl42, Klhl6, Klhl7, Klhl8, Klk1b16, Klk1b4, Klk1b8, Klk1b9

Set: H3K4me1 CH12.LX mm9
